MAN1C1 (Homo sapiens): relations recorded in curated interaction databases

MAN1C1 interacts with BMP2K (IntAct) [PMID 35452674]; FAM241A (BioGRID) [PMID 33961781]; FARS2 (IntAct/BioGRID) [PMID 32296183]; HNRNPL (BioGRID) [PMID 28611215]; MYG1 (IntAct/BioGRID) [PMID 32296183]; SMAD9 (BIND/IntAct/BioGRID/HPRD) [PMID 15231748].